myofibril (GO:0030016)
Caenorhabditis elegans, WormEnrichr library Coexpression Predicted GO Cellular Component 2018

Set type: genes predicted for the term from their co-expression with genes already linked to it

Genes (107):
- act-4 (Actin;Actin-4)
- act-5 (Actin)
- agxt-1 (Alanine--glyoxylate aminotransferase)
- aldo-1 (Fructose-bisphosphate aldolase 1)
- alp-1 (LIM zinc-binding domain-containing protein;PDZ and LIM domain protein Zasp)
- anmt-2 (Nicotinamide N-methyltransferase)
- anmt-3 (Nicotinamide N-methyltransferase-like)
- aqp-4 (Aquaporin)
- arl-3 (ADP-ribosylation factor-like protein 3)
- asb-2 (ATP synthase F(0) complex subunit B2, mitochondrial)
- asd-2 (K Homology domain-containing protein;RNA-binding protein asd-2)
- ast-1 (Transcription factor ast-1)
- atf-4 (Transcription factor atf-4 homolog)
- atn-1 (Alpha-actinin, sarcomeric)
- bam-2 (Neurexin-related protein bam-2)
- best-14 (Bestrophin homolog 14)
- C18B2.5 (G domain-containing protein)
- C26B9.5 (Serine protease K12H4.7)
- C26C6.9 (GOLD domain-containing protein)
- C29F5.1 (START domain-containing protein)
- cal-5 (EF-hand domain-containing protein)
- cav-2 (Caveolin-2)
- cdk-14 (Protein kinase domain-containing protein)
- ceh-22 (Homeobox domain-containing protein;Homeobox protein ceh-22)
- ceh-31 (Homeobox protein ceh-31)
- ceh-34 (Homeobox protein ceh-34)
- che-13 (Intraflagellar transport protein che-13)
- cpn-3 (Calponin-homology (CH) domain-containing protein)
- D2092.4 (Thioredoxin domain-containing protein)
- deb-1 (Vinculin)
- dma-1 (LRRCT domain-containing protein)
- dnj-24 (J domain-containing protein)
- dsl-7 (Delta-like protein)
- dyc-1 (Dystrophin-like protein 1)
- dyf-1 (Tetratricopeptide repeat protein 30 homolog)
- dyf-18 (Protein kinase domain-containing protein)
- eff-1 (Protein kinase domain-containing protein)
- egl-13 (HMG box domain-containing protein;Transcription factor egl-13)
- egl-15 (Myoblast growth factor receptor egl-15;receptor protein-tyrosine kinase)
- egl-44 (TEA domain-containing protein;Transcription enhancer factor-like protein egl-44)
- elp-1 (Echinoderm microtubule-associated protein-like elp-1;HELP domain-containing protein)
- exc-5 (DH domain-containing protein)
- exc-7 (RRM domain-containing protein)
- F11E6.8 (Protein kinase domain-containing protein;Serine-threonine/tyrosine-protein kinase catalytic domain-containing protein)
- F25E2.3 (Acyl-CoA thioesterase II)
- F26E4.3 (putative peptidase C1-like protein F26E4.3)
- F44A2.5 (MIF4G domain-containing protein)
- F53F10.1 (Coiled-coil domain-containing protein 102A)
- fos-1 (Transcription factor fos-1)
- gas-1 (putative NADH dehydrogenase)
- gid-2 (RING-Gid-type domain-containing protein)
- got-1.2 (Aspartate aminotransferase, cytoplasmic)
- gpd-3 (Glyceraldehyde-3-phosphate dehydrogenase 3)
- gsnl-1 (Gelsolin-like protein 1)
- hlh-13 (Helix-loop-helix protein 13)
- K02G10.5 (Solute carrier organic anion transporter family member)
- kin-2 (cAMP-dependent protein kinase regulatory subunit)
- kin-29 (Serine/threonine-protein kinase kin-29)
- klp-3 (Kinesin-like protein;Kinesin-like protein klp-3)
- lev-1 (Acetylcholine receptor subunit beta-type lev-1)
- lev-11 (Levamisole resistant protein 11;Tropomyosin;Tropomyosin isoforms a/b/d/f;Tropomyosin isoforms c/e)
- lgc-20 (Neurotransmitter-gated ion-channel ligand-binding domain-containing protein)
- lgc-27 (Neurotransmitter-gated ion-channel ligand-binding domain-containing protein)
- lgc-34 (Neurotransmitter-gated ion-channel ligand-binding domain-containing protein)
- lgc-43 (Neurotransmitter-gated ion-channel ligand-binding domain-containing protein)
- lim-9 (LIM domain protein;LIM zinc-binding domain-containing protein;Protein espinas)
- lin-1 (ETS domain-containing protein)
- lin-18 (Inactive tyrosine-protein kinase RYK)
- mab-31 (Male abnormal protein mab-31)
- mans-2 (Mannosyl-oligosaccharide 1,2-alpha-mannosidase mans-2)
- mca-2 (Calcium-transporting ATPase)
- mdl-1 (Mad-like protein 1)
- mls-1 (T-box transcription factor mls-1)
- ndx-1 (Putative nudix hydrolase 1)
- pat-10 (EF-hand domain-containing protein)
- pat-4 (Integrin-linked protein kinase homolog pat-4)
- peb-1 (FLYWCH-type zinc finger-containing protein peb-1)
- pqn-24 (Prion-like-(Q/N-rich)-domain-bearing protein)
- ptp-1 (Tyrosine-protein phosphatase 1)
- rfip-1 (FIP-RBD domain-containing protein)
- rpl-11.2 (Large ribosomal subunit protein uL5B)
- rpl-23A.1 (Large ribosomal subunit protein uL23A)
- saeg-1 (Suppressor of activated egl-4 protein 1)
- sams-1 (putative S-adenosylmethionine synthase 1)
- sdha-1 (Succinate dehydrogenase)
- sem-4 (Spalt-like protein sem-4)
- sfrp-1 (NTR domain-containing protein;Secreted frizzled-related protein 1;Secreted frizzled-related protein 5-like)
- sir-2.2 (NAD-dependent protein deacylase sir-2.2)
- sup-12 (RRM domain-containing protein)
- sup-9 (Two pore potassium channel protein sup-9)
- tag-343 (RNA polymerase II-associated factor 1 homolog)
- trak-1 (HAP1 N-terminal domain-containing protein)
- tsp-11 (Tetraspanin)
- twk-18 (TWiK family of potassium channels protein 18)
- unc-115 (Actin-binding lim zn-finger protein limatin involved in axon guidance)
- unc-15 (Paramyosin)
- unc-3 (Transcription factor unc-3)
- unc-82 (Protein kinase domain-containing protein)
- unc-95 (LIM domain-containing protein unc-95)
- unc-96 (CRE-UNC-96 protein)
- unc-98 (Zinc finger protein unc-98)
- vha-11 (V-type proton ATPase subunit C)
- vha-12 (V-type proton ATPase subunit B 1)
- W03G11.3 (Putative alpha-L-fucosidase)
- ZC443.1 (NADP-dependent oxidoreductase domain-containing protein)
- zipt-16 (Zrt (ZRT), Irt- (IRT-) like Protein Transporter)
- zyx-1 (Zyxin)
